GO term: cyclin E1-CDK2 complex
Species: Bos taurus
Database: Gene Ontology annotations
Description: A protein complex consisting of cyclin E1 and cyclin-dependent kinase 2 (CDK2). Cyclins are characterized by periodicity in protein abundance throughout the cell cycle. Cyclin-dependent kinases represent a family of serine/threonine protein kinases that become active upon binding to a cyclin regulatory partner.
Identifier: GO:0097134
Parent terms: is a cyclin-dependent protein kinase holoenzyme complex
Aspect: cellular component
Evidence codes: IBA biological aspect of ancestor; IEA electronic annotation

Genes annotated directly (2):
- CCNE2 (cyclin E2): part of, IBA
- CCNE1 (cyclin E1): part of, IEA
